CNOT7 (Homo sapiens): relations recorded in curated interaction databases

CNOT7 interacts with AGO1 (IntAct/BioGRID) [PMID 19716330]; AGO2 (IntAct/BioGRID) [PMID 19716330, 21981923, 29395067]; AGO3 (BioGRID) [PMID 29395067]; ANKRD17 (BioGRID) [PMID 29395067]; ANXA2R (IntAct/BioGRID) [PMID 30833792]; APEH (BioGRID) [PMID 26344197]; APP (BioGRID) [PMID 21832049]; AURKA (BioGRID) [PMID 26186194]; B9D2 (IntAct/BioGRID) [PMID 26638075]; BAG3 (BioGRID) [PMID 23824909]; BBS2 (BioGRID) [PMID 29395067]; BLK (IntAct/BioGRID) [PMID 32707033]; BTG1 (IntAct/BioGRID/HPRD) [PMID 9820826, 11136725, 21900206, 25416956, 27107012, 29395067 and 1 more]; BTG2 (IntAct/BioGRID/HPRD) [PMID 9712883, 11136725, 25416956, 29395067, 32296183]; BTG3 (IntAct/BioGRID/HPRD) [PMID 11429045, 26186194, 28514442, 33961781]; C12orf57 (BioGRID) [PMID 33961781]; C9orf78 (BioGRID) [PMID 35241646]; CAPZA1 (BioGRID) [PMID 33961781]; CAPZA2 (IntAct/BioGRID) [PMID 26186194, 28514442, 33961781]; CAPZB (BioGRID) [PMID 33961781, 35271311]; CBL (BioGRID) [PMID 36470425]; CDK1 (BioGRID/HPRD) [PMID 10602502]; CDK2 (BioGRID/HPRD) [PMID 10602502]; CDK4 (BioGRID/HPRD) [PMID 10602502, 30217970]; CDK6 (HPRD) [PMID 10602502].
CNOT7 interacts with CEP85 (BioGRID) [PMID 29395067]; CNOT1 (IntAct/DIP/BioGRID) [PMID 11805826, 21278420, 21984185, 22977175, 26186194, 26344197 and 5 more]; CNOT10 (IntAct/DIP/BioGRID) [PMID 11805826, 21984185, 26186194, 28514442, 29395067, 33961781]; CNOT11 (IntAct/BioGRID) [PMID 26186194, 27173435, 28514442, 29395067, 33961781]; CNOT2 (IntAct/DIP/BioGRID) [PMID 11805826, 21984185, 26186194, 27173435, 28514442, 29395067 and 1 more]; CNOT3 (IntAct/DIP/BioGRID) [PMID 21984185, 26186194, 26344197, 28514442, 29395067, 33961781]; CNOT4 (BioGRID) [PMID 29395067]; CNOT6 (IntAct/DIP/BioGRID/HPRD) [PMID 10637334, 11747467, 11805826, 19716330, 26186194, 27173435 and 4 more]; CNOT6L (IntAct/DIP/BioGRID) [PMID 17452450, 21984185, 26186194, 27173435, 28514442, 29395067 and 2 more]; CNOT8 (DIP) [PMID 11805826]; CNOT9 (IntAct/DIP/BioGRID) [PMID 11805826, 21984185, 26186194, 26344197, 28514442, 29395067 and 1 more]; CNTROB (IntAct/BioGRID) [PMID 26638075]; CPEB1 (IntAct/BioGRID) [PMID 35140242]; CPEB3 (IntAct) [PMID 21336257]; CPEB4 (BioGRID) [PMID 29395067]; DCP2 (IntAct) [PMID 20584987]; DDX6 (BioGRID) [PMID 26344197, 29395067]; DISC1 (IntAct) [PMID 29961565]; DVL3 (BioGRID) [PMID 29395067]; DYRK1A (BioGRID) [PMID 30773093]; EGLN3 (IntAct/BioGRID) [PMID 26972000]; EIF4ENIF1 (BioGRID) [PMID 29395067]; ELAVL1 (BioGRID) [PMID 19322201]; EPAS1 (BioGRID) [PMID 23275444]; ESR1 (IntAct/BioGRID) [PMID 31527615].
CNOT7 interacts with ESR2 (BioGRID) [PMID 29509190]; FAM193A (BioGRID) [PMID 29395067]; FANCD2OS (BioGRID) [PMID 33961781]; FBXO7 (BioGRID) [PMID 27503909]; FBXW11 (BioGRID) [PMID 25332235]; FHL2 (BioGRID) [PMID 33961781]; FHL3 (BioGRID) [PMID 30217970]; FOXC2 (IntAct/BioGRID) [PMID 25416956]; FPR1 (BioGRID) [PMID 33961781]; GADD45B (IntAct/BioGRID) [PMID 28514442, 33961781]; GARRE1 (BioGRID) [PMID 29395067]; GPBP1 (BioGRID) [PMID 29395067]; GPBP1L1 (BioGRID) [PMID 29395067, 33961781]; H3C1 (IntAct) [PMID 24209620]; H3C10 (IntAct) [PMID 24209620]; H3C11 (IntAct) [PMID 24209620]; H3C12 (IntAct) [PMID 24209620]; H3C2 (IntAct) [PMID 24209620]; H3C3 (IntAct) [PMID 24209620]; H3C4 (IntAct) [PMID 24209620]; H3C6 (IntAct) [PMID 24209620]; H3C7 (IntAct) [PMID 24209620]; H3C8 (IntAct) [PMID 24209620]; HCFC2 (BioGRID) [PMID 29395067]; HELZ (BioGRID) [PMID 29395067].
CNOT7 interacts with HOXD4 (IntAct/BioGRID) [PMID 20211142]; HTT (IntAct/BioGRID) [PMID 25959826, 32814053]; IKBKG (IntAct/BioGRID) [PMID 20098747]; LSM3 (BioGRID) [PMID 30217970]; MACO1 (BioGRID) [PMID 29395067]; MAGEA9 (BioGRID) [PMID 33961781]; MAGEA9B (BioGRID) [PMID 33961781]; MEX3A (BioGRID) [PMID 36112059]; MEX3B (BioGRID) [PMID 29395067]; MEX3C (BioGRID) [PMID 26471122, 36112698]; MINK1 (IntAct/BioGRID) [PMID 32707033, 33961781]; MKI67 (IntAct/BioGRID) [PMID 26949251]; MMP7 (IntAct/BioGRID) [PMID 26186194, 28514442, 33961781]; MRFAP1L1 (BioGRID) [PMID 30217970]; N4BP2 (BioGRID) [PMID 29395067]; NANOS1 (BioGRID) [PMID 33961781]; NANOS2 (IntAct/BioGRID) [PMID 28514442, 33961781]; NFKB1 (IntAct/BioGRID) [PMID 27173435]; NMI (BioGRID) [PMID 30217970]; OBI1 (BioGRID) [PMID 29395067, 34887419]; PABPC1 (BioGRID/HPRD) [PMID 18056425, 29395067]; PABPN1L (BioGRID) [PMID 33961781]; PAN2 (DIP) [PMID 21984185]; PARP14 (BioGRID) [PMID 29395067]; PATL1 (IntAct/BioGRID) [PMID 20584987, 29395067].
CNOT7 interacts with PDK4 (IntAct/BioGRID) [PMID 32707033]; PIAS1 (BioGRID) [PMID 30217970]; PRRC2A (BioGRID) [PMID 29395067]; PRRC2B (BioGRID) [PMID 29395067]; PSEN1 (IntAct/BioGRID) [PMID 25959826]; PSMC1 (BioGRID) [PMID 30217970]; PSMC2 (BioGRID) [PMID 30217970]; PUM1 (BioGRID) [PMID 29395067]; PURB (IntAct/BioGRID) [PMID 26186194, 28514442, 33961781]; R3HDM2 (BioGRID) [PMID 29395067]; RAD54L2 (IntAct/BioGRID) [PMID 21516116, 26186194, 29395067, 33961781]; RAVER1 (IntAct/BioGRID) [PMID 26186194, 28514442, 29395067, 33961781]; RBMS1 (BioGRID) [PMID 29395067]; RC3H1 (BioGRID) [PMID 23663784, 26170170, 29395067, 30209976, 32460013, 34887419]; RC3H2 (BioGRID) [PMID 23663784, 29395067, 30209976]; RIBC1 (IntAct/BioGRID) [PMID 28514442, 33961781]; SAMD4B (BioGRID) [PMID 29395067]; SCARA3 (IntAct/BioGRID) [PMID 21516116]; SCGN (BioGRID) [PMID 33961781]; SH3GLB2 (BioGRID) [PMID 30217970]; SMG5 (BioGRID) [PMID 29395067]; SMG7 (BioGRID) [PMID 29395067]; SOCS3 (BioGRID) [PMID 36112698]; STAT1 (IntAct) [PMID 23386060]; SULT1C4 (BioGRID) [PMID 33961781].
CNOT7 interacts with TAGLN (IntAct) [PMID 32774160]; TCP11L1 (IntAct/BioGRID) [PMID 32296183]; TDRD3 (BioGRID) [PMID 29395067]; TEX11 (BioGRID) [PMID 30217970]; TEX13A (IntAct/BioGRID) [PMID 28514442, 33961781]; TMEM131 (BioGRID) [PMID 33961781]; TNKS1BP1 (IntAct/BioGRID) [PMID 26186194, 27173435, 28514442, 29395067, 33787085, 33961781]; TNRC6A (IntAct/BioGRID) [PMID 21981923, 21984185, 28813667, 29395067]; TNRC6B (IntAct/BioGRID) [PMID 21981923, 29395067]; TNRC6C (IntAct/DIP/BioGRID) [PMID 21981923, 21984185, 29395067]; TOB1 (IntAct/BioGRID/HPRD) [PMID 10602502, 18056425, 18377426, 19276069, 20595394, 21336257 and 4 more]; TOB2 (IntAct/BioGRID/HPRD) [PMID 10602502, 25416956, 26186194, 28514442, 32296183, 33961781]; TOP3B (BioGRID) [PMID 29395067, 34709727]; TRIM67 (BioGRID) [PMID 36215168]; TSG101 (BioGRID) [PMID 30217970]; UHMK1 (IntAct/BioGRID) [PMID 32707033]; UNK (BioGRID) [PMID 29395067]; USP47 (BioGRID) [PMID 29395067]; XPO1 (BioGRID) [PMID 26673895]; YTHDF1 (BioGRID) [PMID 29395067]; YTHDF2 (BioGRID) [PMID 29395067]; YTHDF3 (BioGRID) [PMID 29395067]; ZC3H7A (BioGRID) [PMID 29395067, 30995489]; ZFP36 (BioGRID) [PMID 21078877, 29395067]; ZRANB1 (BioGRID) [PMID 35944360].
CNOT7 is affected by divalent metal cation (IntAct) [PMID 14681455, 19558367, 24121232, 31320642, 33138308]; magnesium(2+) (IntAct) [PMID 14681455, 19558367, 24121232, 31320642, 33138308].
CNOT7 is in a complex with CNOT1 (IntAct/CORUM) [PMID 14681455, 19558367, 23232451, 24121232, 31320642, 33138308]; CNOT10 (IntAct/CORUM) [PMID 14681455, 19558367, 23232451, 24121232, 31320642, 33138308]; CNOT11 (IntAct/CORUM) [PMID 14681455, 19558367, 23232451, 24121232, 31320642, 33138308]; CNOT2 (IntAct/CORUM) [PMID 14681455, 19558367, 23232451, 24121232, 31320642, 33138308]; CNOT3 (IntAct/CORUM) [PMID 14681455, 19558367, 23232451, 24121232, 31320642, 33138308]; CNOT4 (IntAct) [PMID 14681455, 19558367, 24121232, 31320642, 33138308]; CNOT6 (IntAct/CORUM) [PMID 14681455, 19558367, 23232451, 24121232, 31320642, 33138308]; CNOT6L (IntAct/CORUM) [PMID 14681455, 19558367, 23232451, 24121232, 31320642, 33138308]; CNOT9 (IntAct/CORUM) [PMID 14681455, 19558367, 23232451, 24121232, 31320642, 33138308]; TNKS1BP1 (IntAct/CORUM) [PMID 14681455, 19558367, 24121232, 31320642, 33138308].